Organism: Homo sapiens
Source: Harmonizome dataset TargetScan Predicted Conserved microRNA Targets
Set type: microRNA
Association: target gene-microRNA associations predicted using conserved miRNA seed sequences
Measurement: association by computational motif search

Genes (174):
CASZ1 RBMS1 DKK2 SLC23A2 PHF8 PDP2 ADM GPATCH8 ADAMTS2 STXBP5L HMGN5 RTN4R EPB41L1 LRRC2 SLC1A3 ERO1B GOLPH3L SERPIND1 ENC1 AEBP2 SLC35D1 CLCN2 CUL2 LIMA1 APOO
INSYN2A TOB2 MYO5A RBM41 VSTM4 KLHL28 ARHGAP39 CYLD TBX2 ELAVL1 DNMBP ZNF22 KCNIP4 CNTN3 TXLNG CLIC5 JADE1 LMX1A LEKR1 ZNF527 FAM229B CPOX NCOA1 GCC1 AKAP6
ZNF449 ID4 DCUN1D4 GABRA1 EBF1 TRAM1L1 PALM2AKAP2 ETS1 SOCS4 TRAPPC6B NRIP3 SLC6A6 GLIS2 PCGF5 FLII FOXO3 SP1 ELF3 LAMP2 WTAP FOXO4 IGF2BP2 RB1 RAPH1 SETD3
SLC71A2 CSMD2 MNT TTC7A CELF2 TENM3 DNM1L CSMD1 SALL1 DOT1L KCTD5 ABRAXAS1 ERLIN1 EEIG1 PRDM6 KCTD9 POF1B MAP3K2 PPP6R3 CASK LINC01465 PURA NFIA FBXO45 KCNC4
TBC1D8B ASB4 RORA SHANK2 DCX PCMTD1 USF3 CUL3 CFAP44 RPS6KA3 TMEM245 IMPACT USP12 NPEPPS NDST3 PPP1R3F SNTA1 ENTPD7 NCAM2 EIF4G1 ANKRD13C TEP1 SLC26A7 PECAM1 WDR26
ARF3 MAPK10 STRN RXRA DNAJB9 PRCD PPM1B SMIM15 SHISA2 KRAS NFYA NAA50 MXD1 KCNJ10 CCDC50 ELAVL2 SAMD4A DNAJC16 FZD3 RBFOX1 ENAH PTP4A1 KPNA4 CPEB4 ELL2
SLC1A2 H3-3B ELMO1 ZEB1 YAP1 MARCKS CBR4 ZNF618 ERC2 EXPH5 CTTNBP2NL RNF8 RAB6B GAB1 ZFTA DNAJC18 ACADSB DDHD1 PDK3 C1orf21 SOX11 SGCD MKLN1 HS6ST3

Set: hsa-miR-3675-3p
Link: http://www.targetscan.org/cgi-bin/targetscan/vert_70/targetscan.cgi?mirg=hsa-miR-3675-3p
